Organism: Macaca mulatta
Source: Gene Ontology annotations
Aspect: molecular function
Evidence codes: IBA biological aspect of ancestor; IEA electronic annotation

Genes annotated directly (2):
- DUSP10 (dual specificity phosphatase 10): enables, IBA; IEA
- DUSP4 (dual specificity phosphatase 4): enables, IEA

Genes annotated directly: enables, IBA (5):
DUSP8, DUSP9, DUSP7, DUSP16, DUSP6

GO term: protein tyrosine/threonine phosphatase activity
Catalysis of the reactions: protein threonine phosphate + H2O = protein threonine + phosphate; and protein tyrosine phosphate + H2O = protein tyrosine + phosphate.
Identifier: GO:0008330
Parent terms: is a phosphoprotein phosphatase activity
